# Autosomal dominant drusen

Organism: Homo sapiens
Source: Orphanet rare diseases and associated genes

A rare, genetic macular dystrophy disorder characterized by the presence of small yellow-white accumulations of extracellular material under the retinal pigment epithelium in the ocular posterior pole, and affecting multiple members of a family. The disease has a variable clinical presentation ranging from asymptomatic patients to progressive loss of vision and scotomas, possibly associated with subfoveal choroidal neovascularization, extensive pigmentary changes, geographic atrophy and/or subretinal hemorrhage.

Associated genes (3):
- CFH (complement factor H): disease-causing germline mutation(s), PMID:18252232
- CFI (complement factor I): disease-causing germline mutation(s), PMID:25986072
- EFEMP1 (EGF-like fibulin extracellular matrix protein 1): disease-causing germline mutation(s), PMID:19850834

Identifier: ORPHA:75376
Parent terms: is a Rare genetic isolated progressive predominantly macular disorder; is a Rare isolated progressive predominantly macular disorder
